Organism: Homo sapiens
Source: Enrichr library Jensen COMPARTMENTS
Set type: proteins located in a subcellular compartment
Resource: http://compartments.jensenlab.org/

Genes (132):
TICAM1, PPM1A, CASP5, MFN1, IL6, IRF7, IL10RB, AIM2, PRYP4, CD8A, LRRFIP1, TBK1, IL18, IRF5, NLRX1, STAT1, STAT6, ELF4, IL22RA2, ZBP1, CLEC4C, MACC1, RUBCN, AP1S3, CEP70,
TRIM56, IL36RN, TTLL4, IFIH1, TREX1, AGBL4, PSTPIP1, APOBEC2, USP18, TLR3, PRKCD, RNF26, TRAF3, OASL, RHBDF2, LACC1, PRY, PCDH7, MYD88, OAS1, TRAF6, AMFR, RNASEH2B, HSA-MIR-576-3P, IRF3,
ESX1, NLRC4, PARP12, C3W5P5, RAB32, DHX29, CD274, IL10RA, APOBEC3G, OAS2, APOBEC3A, LSM14A, HSA-MIR-24-3P, NLRP3, SSR2, RNF5, BST2, EIF3F, IFNK, MPEG1, VIT, ZDHHC1, PLP2, EBP, PRYP3,
DRAM1, ULK1, STAT2, PLSCR1, RNASEH2A, RLN3, GADD45B, EXTL3, MX1, PSMA7, IFNAR1, IRAK2, IFIT2, EYA4, TLR7, IFNB1, TLR9, RIGI, UNC93B1, DHX58, IFI16, WAS, NT5C, DNASE1L3, RSAD2,
TTLL6, IFIT1, CGAS, CXCL10, MAVS, IFI35, TRAT1, HLA-DPB1, RNASEL, ISG20, MT1X, ISG15, IFNL1, ATG9A, TANK, DDX41, RNASEH2C, CASP1, DNASE2, BATF3, STING1, PRY2, TRIM32, MT1H, IL1B,
USP20, CDA, TRIM38, IDO1, AGBL5, SUGT1, INSIG1

Gene list: STING complex
